Organism: Homo sapiens
Source: Enrichr library GO Biological Process 2026
Set type: genes annotated to a Gene Ontology biological process
Resource: http://www.geneontology.org/

Genes (108):
AFG2A, AFG2B, AIRIM, AKTIP, ASCC1, ASCC2, ASCC3, ATR, BAZ1A, BLM, BRCA1, CDC45, CDK1, CDK2, CDK2AP1, CHEK1, CHRAC1, CHTF18, CHTF8, CINP, DBF4, DHFR, DNA2, DONSON, DSCC1,
DUT, FAM111A, FEN1, FYRD1, GINS1, GINS2, GINS3, GINS4, GRWD1, HELB, KIN, MCM2, MCM3, MCM4, MCM5, MCM6, MCM7, MCM8, MCM9, MCMBP, MSH2, NAP1L1, NT5M, ORC3, ORC5,
PCLAF, PNKP, POLA1, POLA2, POLB, POLD1, POLD2, POLD3, POLD4, POLE, POLE2, POLE3, POLE4, POLG, POLG2, POLL, PTMS, RAD18, RBMS1, RECQL, RECQL4, RECQL5, REV3L, RFC1, RFC2,
RFC3, RFC4, RFC5, RNASEH1, RNASEH2A, RPA1, RPA2, RPA3, RPA4, SET, SHMT1, SLX1A, SLX4, SSBP1, TICRR, TOP1, TOP1MT, TREX1, TWNK, TYMS, UBE2A, UBE2B, UBE2N, UBE2NL, UBE2V1,
UBE2V2, UPF1, WDHD1, WDR18, WDR33, WRN, WRNIP1, ZPR1

Gene set: DNA Replication (GO:0006260)
